Organism: Danio rerio
Source: FishEnrichr library GO Biological Process GeneRIF Predicted zscore
Set type: genes predicted for the term from their co-expression with genes already linked to it

Genes (105):
ackr3b, acvrl1, adgra2, ahr2, aldh1a2, angptl1a, aqp8a.1, cav1, cavin1b, ccdc80, cdh5, cisha, clu, col12a1a, col1a1b, creb3l2, crip2, crispld2, ctsk, cxcl18b, cyp26b1, ddit3, dpt, dusp6, ednraa,
egfl7, egfra, egr1, ehd1b, eng, f10, flt1, fn1a, fn1b, fosab, fosl2, foxc1b, foxo1a, foxo4, gadd45ab, gas6, gna12a, hapln1a, heg1, hspg2, igf2b, il4r.1, il6st, inhbb, itgb1a,
jdp2b, kank3, kdr, kdrl, klf4, klf6a, krt8, lepa, loxl3b, ltbp3, mmp13a.1, mmp14a, mmp14b, mmp15a, mmp2, msna, myo1cb, myo1ea, nocta, notch1b, ntn1a, optn, pdgfrb, piezo1, pkd2,
plod1a, prdm5, ptges, ptgs2a, quob, rhoua, rnf213a, runx1, sdc2, sdc4, serpine1, slc20a1b, slit3, smad3a, socs3a, sparc, spry4, tcf21, tgfb1a, tgfb3, tie1, tlr5b, tnfrsf1a, trib3, trpv4,
vegfaa, vegfd, wls, wt1b, xbp1

Gene list: regulation of endothelial cell proliferation (GO:0001936)
